Relations of Homo sapiens SHLD3 in curated interaction databases, through Pathway Commons

SHLD3 interacts with ATP5MK (IntAct) [PMID 29656893]; BAG2 (IntAct) [PMID 29656893]; COX5B (IntAct) [PMID 29656893]; DNAJB2 (IntAct) [PMID 29656893]; DYNLRB1 (IntAct) [PMID 29656893]; EEF1B2 (IntAct) [PMID 29656893]; EIF6 (IntAct) [PMID 29656893]; ELOB (IntAct) [PMID 29656893]; FKBP1A (IntAct) [PMID 29656893]; H3-3A (IntAct) [PMID 29656893]; H3-3B (IntAct) [PMID 29656893]; H3C1 (IntAct) [PMID 29656893]; H3C10 (IntAct) [PMID 29656893]; H3C11 (IntAct) [PMID 29656893]; H3C12 (IntAct) [PMID 29656893]; H3C2 (IntAct) [PMID 29656893]; H3C3 (IntAct) [PMID 29656893]; H3C4 (IntAct) [PMID 29656893]; H3C6 (IntAct) [PMID 29656893]; H3C7 (IntAct) [PMID 29656893]; H3C8 (IntAct) [PMID 29656893]; MAD2L2 (IntAct) [PMID 29656893]; NACA (IntAct) [PMID 29656893]; NEDD8 (IntAct) [PMID 29656893]; PAGE2 (IntAct) [PMID 29656893].
SHLD3 interacts with PFDN6 (IntAct) [PMID 29656893]; PRDX5 (IntAct) [PMID 29656893]; PSMA3 (IntAct) [PMID 29656893]; PSMA4 (IntAct) [PMID 29656893]; PSMB4 (IntAct) [PMID 29656893]; PSME3 (IntAct) [PMID 29656893]; PSMG3 (IntAct) [PMID 29656893]; RBP1 (IntAct) [PMID 29656893]; RPS27L (IntAct) [PMID 29656893]; SHLD1 (IntAct) [PMID 29656893]; SHLD2 (IntAct) [PMID 29656893]; SIAH1 (IntAct) [PMID 29656893]; SNRPA1 (IntAct) [PMID 29656893]; SNRPE (IntAct) [PMID 29656893]; SNRPF (IntAct) [PMID 29656893]; SUB1 (IntAct) [PMID 29656893]; TOMM22 (IntAct) [PMID 29656893]; TOMM40 (IntAct) [PMID 29656893]; TOMM5 (IntAct) [PMID 29656893]; TOMM7 (IntAct) [PMID 29656893]; TP53BP1 (IntAct) [PMID 29656893]; TXN (IntAct) [PMID 29656893]; UQCRH (IntAct) [PMID 29656893].
SHLD3 is in a complex with MAD2L2 (IntAct/CORUM) [PMID 14681455, 29656893, 30022168]; SHLD1 (IntAct/CORUM) [PMID 14681455, 29656893, 30022168]; SHLD2 (IntAct/CORUM) [PMID 14681455, 29656893, 30022168].